Organism: Homo sapiens
Source: ChIP-Atlas target genes
Method: ChIP-seq peaks within 1 kb of the transcription start site, averaged over public experiments; at most 1,000 genes are listed

Genes ranked by mean peak score (1000):
POLDIP3, WDR74, ZBTB4, POLR2A, H4C12, TTI2, H4C3, C12orf57, H4C11, SIRT4, CCDC80, H4C4, PABPC1, H4C15, H4C14, PARP2, IER5, GADD45B, PRDX1, BTG1, H4C5, H2BC26, H2AC25, TMEM259, H1-2,
SRSF7, H4C8, H2AX, CSKMT, C11orf98, OAZ1, INTS6, POLR3D, HNRNPH1, FUS, SRSF3, ATF4, H4C16, SRSF2, MFSD11, FAM53C, CDC25C, C19orf48P, SRSF6, H4C1, H3C1, SAR1B, H3C13, H2BC18, SKP1,
HERPUD1, ZC3H10, RPL41, AMD1, RPS27, H2BC8, H2AC8, HSPA1B, HEXIM1, TUBA1B, H4C2, EIF4A1, TRAF7, RPS2, H1-3, H3-3B, GTF2B, DNAJA1, APTX, RPS12, JPT1, MRPS18B, PPIA, RPLP1, RPS5,
RPL36, HSP90AB1, MT1E, ZNFX1, MT2A, TPI1, NPM1, H2BC12, H2AC12, ID2, DDX3X, H3C3, H2AZ1, H3C2, IFRD1, IER3, FLOT1, JUNB, RPL3, EIF4G2, RPLP0, CALR, H2BC11, H2AC11, CALM2,
VAMP1, CITED2, BRD2, RHOB, RPL15, NKIRAS1, TUFT1, SLFN5, RPS6, SLC38A2, HNRNPA2B1, CBX3, TUBA1C, CACYBP, RPS20, CCNG1, TAF1D, BKGD, PTMA, CSNK1G3, ARL6IP1, TUBB4B, PNP, NXF1, TAF15,
DNAJB4, RPS4X, DDX5, PLK2, TOB1, H2BC5, H1-4, ZCWPW1, MEPCE, UBB, SLC3A2, SFPQ, H2BC4, H2AC6, HSPA1L, HSPA1A, GAPDH, H2BC21, H2AC21, H2AC20, H3C15, H3C14, H2AC19, H2AC18, S100A6,
H3C7, H2BC9, RPS3A, MTHFD2, NABP1, ZBTB37, EIF4A2, RPL13A, ING1, EEF2, B2M, SETD5, RND3, IER5L, H2AC16, H1-5, H4C13, H3C11, RPSA, RPL23, AZIN1, RPL10A, RPL12, LRSAM1, TNFRSF10D,
NUCLEOLIN, S100A13, G3BP1, MTRFR, CIRBP, RGS2, NDRG1, RPL6, RPS28, NDUFA7, S100A1, RPL18A, RPL13, RPL11, CYCS, NASP, FTL, MCTP1, RPL5, SLIT2, HNRNPAB, RPS3, VPS52, RPS18, RPL22L1,
SOD1, TMBIM6, HNRNPA1, CBX5, H3-7, AFF1, RSRP1, MT1X, H3C8, CSRNP2, HNRNPC, H2AC4, SEPTIN7, EIF1, TFRC, RBMX, H2BC17, H2AC17, HSPA5, CKS2, TPT1, MDM4, EEF1A1, PMAIP1, ITFG2,
DNAJB1, FAM43A, S100A9, HES1, HEXIM2, RPL17-C18orf32, RPL17, H3C4, H2BC7, H2AC7, RNPS1, SLC39A10, SEPHS2, RPL32, RPL24, PIK3R3, HSP90AA1, DDIT3, TXN2, H1-10, ID1, FOS, YWHAE, ZWILCH, RPL4,
NUP133, RPL10, RPS15A, CXCL1, PCIF1, COPS4, CALM1, SGK1, RPL36A-HNRNPH2, RPL36A, BTK, USF1, KMT2E, HSPA8, RPL28, SRCAP, LOC730183, BCLAF1, H2BC12L, PKM, RPL31, ARL15, USP42, CTNNB1, RPL38,
E2F3, CHTOP, NDUFAF3, DALRD3, RPS14, SDC4, TRA2B, RPL26, UBC, SRSF5, RPL7A, MED22, NOP58, DYNLL1, NUFIP2, RPS15, DDX50, FOXP1, RBM34, RPS26, HNRNPDL, SPHK2, RPL18, FOSB, FSCN1,
SLC25A3, NCLN, RPS8, VIM, LDHA, ANGPTL4, GPX1, GPRC5A, RPL29, PFKFB3, IRF1, FAM135A, GLS, CAAP1, SLC16A1, GTF2A1, MYL12A, ANKRD13C, H2BC14, H2AC14, H2BC13, H2AC13, PPP1R15A, KNTC1, PABPC4,
TMSB4X, RPS24, HLA-E, ANXA1, DDX39B, RPL23A, SLC16A7, CCNL1, TNRC6B, MARCHF7, NFYC, RPS23, PACSIN2, ATP6AP1L, SERTAD1, UAP1, PRADC1, CCT7, TOB2, LRP6, RPS16, ACTN1, MRPS14, SLC1A5, DRC8,
MATR3, PNRC1, ATF3, BAIAP2, ADRB2, SDE2, USP53, SLC25A16, RBM25, MTF2, DGAT1, DDIT4, TBC1D22A, GLUL, PHACTR4, MCL1, BZW2, ANKMY2, RPL37A, ARL4D, RRP15, ZFP36L1, RPL21, KIAA1191, HMGB2,
TP53BP2, MCRS1, FAM133B, RPL7, RDH10, TMEM69, RABGGTB, GPBP1L1, WDR1, KANSL2, LUC7L2, FMC1-LUC7L2, FMC1, NUDCD2, HMMR, NOP53, UFC1, RPL19, CXCL2, SNAI1, TMEM18, HSPB1, PDLIM7, RPL34, DNTTIP2,
ADSS2, HDAC4, JUN, PRRG2, NOSIP, RBM3, EHD1, PANK1, DUSP1, RAD50, S100A11, ZNF830, CCT6B, RPL8, PHLDA2, SLC30A6, SGF29, RETSAT, COXFA4, COMMD1, CCT4, HSPA2, SLC25A44, RPS13, TMSB10,
RACK1, NACA, SF3B3, COG4, UBLCP1, GABPB1, ZNF248, TATDN3, NSL1, MIA3, CITED4, TSC22D1, UGGT2, SRSF1, RPL39, CFL1, POLR2J3, RCC1, ZNF460, ENO1, ACYP2, SNRPE, ADM, RFX3, CEMIP2,
TIGD5, EEF1D, MAT2A, ERCC1, STT3B, ARF4, HSPA9, DUS3L, CARD8, SPATA17, GPATCH2, WSB1, YJU2, TAF7, COA6, KRT8, EPC1, SLC25A6, AKIRIN2, SMIM14, AREG, GBA1, TMEM183A, PLAG1, CHCHD7,
H2BC15, H2AC15, USE1, RBM23, UTP25, MAFB, NUP62, IL4I1, ATF5, BFAR, PRKAG1, LANCL2, ANXA2, TLE4, SFN, LRPAP1, SQSTM1, RPS29, MTR, TCTA, RHOA, H3C10, CD44, TNFSF9, TAGLN2,
VCL, CAVIN3, SCAF1, RRAS, ICE2, NSRP1, MRPL48, HSPA4, DHPS, PALLD, USP54, CDK12, THADA, SACK1D, DARS1, PPP6R1, ERCC6L2, AP2A1, SNX5, NUCKS1, MGME1, SLX4IP, C8orf33, PPIP5K2, GIN1,
EIF5, BRK1, SEC61G, UBAP2, KRT18, SPTAN1, RPL35A, DRC9, OAT, MPDU1, LOC100996842, AASDH, COQ10B, USP48, ING3, NCOA7, TRIB1, GABPB2, RPL27A, SDCBP, TXNIP, HEMK2, H2BC10, INTS13, FGFR1OP2,
RPL37, NDUFAF1, CSDE1, C1RL, MICU2, NANP, SERBP1, PRDX2, UQCC5, DDX19A, ALDH7A1, PUM1, HHAT, ZNF124, RPS10-NUDT3, RPS10, BORCS7, NR1H3, ACP2, TENT5B, RPL27, ITPR1, EIF2D, ZNF143, STIP1,
PNRC2, SLC26A2, DCAF8, TRA2A, UBE2S, COQ8A, TUSC1, PSAP, NTPCR, METTL25B, LSM14A, ISG20L2, ATP5F1B, KPNA2, WAC, NQO1, METTL13, PLEKHM3, RUFY1, P4HA1, RPRD2, PARK7, NUDCD1, CAVIN1, ACTR3,
TPM2, TANK, HSPH1, EPRS1, ZC3H6, ZC3H11A, RPL35, MSL2, DNAJC14, ARPC5L, CDC37L1, HMGCS1, HNRNPA3, CCND1, SLC15A4, TRAPPC6B, ERO1B, PEX39, RPS27A, CLHC1, TGFBI, ALDH16A1, SAR1A, PHLDA1, LASP1,
ABCC10, USP16, BRMS1L, RPL9, LIAS, TOMM20, GLO1, CFH, STXBP3, ARL4A, SNRPD1, DHX9, SESN2, TARDBP, IMPDH2, PIGW, MYO19, CABYR, CTSL, KLF5, KCTD5, TGOLN2, PTPA, CRAT, ZNF207,
PTGES3, EED, EMP1, RBM12, CPNE1, PCF11, ID3, UBE2Z, PBLD, HNRNPH3, HUS1, ARID4A, TRMO, SMC1A, RIBC1, DDX17, S100A10, SNRNP70, DEPDC5, TNFRSF6B, MAK16, ZNF574, OLA1, CDKN1A, CHURC1-FNTB,
CHURC1, THEM4, DYRK3, TOR1AIP2, PBRM1, MIS12, GNL3, DERL2, RNF220, RBM14-RBM4, RBM14, KDM1A, N4BP2, RCBTB2, TTC32, SRSF10, SRP19, ZBED8, TMEM138, CYB561A3, EIF3L, ANKRD54, MYH7B, GSS, AHCTF1,
NUDT2, KIF24, NPRL3, XRCC5, TPM4, SDCBP2, ZNF121, GTF3C3, TRIM25, DDX59, NOL11, SEPTIN2, HDLBP, SIL1, C2orf42, RAPGEF6, UBE2D2, FER, TMEM187, RNF227, HCFC1, ZNF414, TMEM242, CCNI, ZNF333,
FASTKD4, ZNF280C, TNFAIP8, PLEKHG2, GNAI3, CDK13, LZTR1, TOMM70, LNP1, KIF11, EIF3E, DBR1, DMAC2, ATF7IP, TECR, ELK4, MRPL1, TNS4, PTDSS1, MTERF3, TNFRSF12A, TSEN15, ZCWPW2, AZI2, SF3B4,
NAA35, MPC2, DCAF6, WDR81, RPF1, PPP5D1P, CALM3, IMPA1, CPPED1, RNF139, POLE4, CRLS1, SELENOW, PMF1-BGLAP, PMF1, CANX, TMEM87A, MIDN, GANC, SLIRP, ALKBH1, SEC24C, GSK3B, BMS1, PPM1G,
TUBA4B, TUBA4A, SIPA1L1, DPH5, HLA-A, TK1, NRDC, ATF2, PAN2, TXNDC9, EIF5B, SKA3, MRPL57, ALDOA, WRAP53, TP53, GPATCH3, STC2, KDSR, EFNB1, GSTP1, ATP5MF-PTCD1, ATP5MF, TBCE, PHRF1,
CSNK1D, TMEM128, IL4R, ZNF180, VPS26C, TSPYL2, SIX5, POU2F1, CTSC, SP1, RPS11, XBP1, HSP90B1, CCT8, CENPC, DELE1, DR1, ZNF397, SPATA4, VAMP4, TCF4, PRR12, DPY19L3, ALG13, KIF14,
TXNDC15, NXT1, TFB2M, CNST, SPDL1, KRT5, USP40, RPL30, FADD, WDR5B, PSPC1, ZFP36, UGP2, MTIF3, NAGK, EIF3D, CXCL8, CHUK, RAB3GAP2, ARL14EP, NOTCH2NLC, ZNF672, ZNF524, FIZ1, CCDC90B,
ZNF79, DZIP3, CIP2A, MYL6, TUBB, GTF3C6, HOMER1, AURKB, CHD4, IKBKB, AKR1C3, RPN1, EIF2AK4, ANGEL2, NCSTN, COPA, MRPS33, TAX1BP3, EMC6, DPY30, CSTF1, AURKA, FLRT3, TMBIM4, IVNS1ABP,
IPO7, SMC4, IFT80, CLNS1A, BTF3, SERPINH1, TMEM168, DSTYK, WARS2, LRCH4, FBXO24, SEC24A, NBN, WDR75, ASH2L, TXNRD1, AMPD3, CFAP410, CDK19, PSMB4, COPB1, RMI1, MRPL15, HNRNPK, IL18,
ZNF184, ZC3HAV1, UBE2M, TMEM267, TIAL1, SNRPB, ZBED6, ZNF546, CCN1, INTS5, TM4SF1, SOX4, KHDC4, ELP3, HYLS1, ANAPC15, PA2G4, UGDH, THAP9, SEC31A, PRDM5, KICS2, NNMT, B4GALT3, NSUN3,
DHFR2, RAB11A, KAT7, C11orf65, CLK1, PDCD6IP, LAMTOR1, TMA16, XRCC4, TMEM167A, RBBP6, ATP1B1, NFE2L1, MTMR2, CFAP20DC, MYC, YEATS4, SAP18, ZNF91, TXLNA, EXOC7, ACBD6, LACC1, CCDC122, SAXO1,
RRAGA, WDR33, METTL18, FIRRM, PRMT1, C3, ZNF407, ZKSCAN1, CCDC59, POGK, COX20, PIBF1, INO80C, DIS3, TMCO1, RND1, SH3BP5L, CSE1L, ZCCHC10, DESI2, PPP1R8, BPGM, DYNLT2, SOX13, ERMARD,
SLC25A28, RAB5C, SDHC, ANP32E, TYW3, TFAP2A, CRYZ, LIN7C, PWP1, NUP85, HDHD2, MON1B, SNF8, PITRM1, MYO1E, SARS2, RABL3, MRPS12, GTF2E1, OSCAR, NDUFA3, VPS72, THNSL1, TATDN1, PRDM10

Factor: WDR77 (WD repeat domain 77)
